microRNA set: GO0016557 peroxisome membrane biogenesis
Species: Homo sapiens
Database: miEAA, miRWalk GO mature

microRNAs (4):
hsa-miR-124-3p, hsa-miR-221-3p, hsa-miR-26b-5p, hsa-miR-31-5p
